Organism: Mus musculus
Source: Gene Ontology annotations
Aspect: biological process
Evidence codes: IBA biological aspect of ancestor; IEA electronic annotation; IMP mutant phenotype; ISO sequence orthology

Genes annotated directly (14):
- Akt1 (Akt serine/threonine kinase 1): involved in, IEA; ISO
- Inpp5k (inositol polyphosphate 5-phosphatase K): involved in, IMP PMID:19250614
- Insr (insulin receptor): involved in, IEA
- Khk (ketohexokinase): acts upstream of or within, IMP (regulates glycogen metabolic process) PMID:22371574 | involved in, IBA
- Mtor (mechanistic target of rapamycin kinase): involved in, ISO
- Ppp1ca (protein phosphatase 1 catalytic subunit alpha): involved in, ISO; IEA
- Ppp1cb (protein phosphatase 1 catalytic subunit beta): involved in, ISO
- Ppp1r3a (protein phosphatase 1, regulatory subunit 3A): involved in, IBA
- Ppp1r3b (protein phosphatase 1, regulatory subunit 3B): involved in, IBA; ISO; IEA
- Ppp1r3c (protein phosphatase 1, regulatory subunit 3C): involved in, IBA; ISO
- Ppp1r3d (protein phosphatase 1, regulatory subunit 3D): involved in, IBA; ISO
- Ppp1r3e (protein phosphatase 1, regulatory subunit 3E): involved in, IBA; ISO
- Ppp1r3f (protein phosphatase 1, regulatory subunit 3F): acts upstream of or within, ISO PMID:21668450 | involved in, IBA
- Ppp1r3g (protein phosphatase 1, regulatory subunit 3G): involved in, IBA

Further genes annotated to more specific terms (23):
- Gsk3b
- Enpp1 (ectonucleotide pyrophosphatase/phosphodiesterase 1)
- Dyrk2 (dual-specificity tyrosine phosphorylation regulated kinase 2)
- C1qtnf2 (C1q and tumor necrosis factor related protein 2)
- Esrrb (estrogen related receptor, beta)
- Pth (parathyroid hormone)
- Igf2 (insulin-like growth factor 2)
- Grb10 (growth factor receptor bound protein 10)
- Prkag3 (protein kinase, AMP-activated, gamma 3 non-catalytic subunit)
- Sorbs1 (sorbin and SH3 domain containing 1)
- Ins2 (insulin II)
- Pask (PAS domain containing serine/threonine kinase)
- Akt2 (Akt serine/threonine kinase 2)
- Cd36 (CD36 molecule)
- Epm2aip1 (EPM2A interacting protein 1)
- Mir1a-2 (microRNA 1a-2)
- Gfpt1 (glutamine fructose-6-phosphate transaminase 1)
- Mir1a-1 (microRNA 1a-1)
- Ins1 (insulin I)
- Irs2 (insulin receptor substrate 2)
- Igf1 (insulin-like growth factor 1)
- Irs1 (insulin receptor substrate 1)
- Gck (glucokinase)

GO term: regulation of glycogen biosynthetic process
Any process that modulates the frequency, rate or extent of the chemical reactions and pathways resulting in the formation of glycogen.
Identifier: GO:0005979
Synonyms: regulation of glycogen anabolism; regulation of glycogen biosynthesis; regulation of glycogen formation; regulation of glycogen synthesis
Parent terms: is a regulation of glucan biosynthetic process; is a regulation of glycogen metabolic process
Regulates: regulates glycogen biosynthetic process
Child terms with annotated genes: negative regulation of glycogen biosynthetic process (9); positive regulation of glycogen biosynthetic process (21)
